Organism: Mus musculus
Source: Alliance of Genome Resources curated wild-type expression
Aspect: anatomical structure

Genes expressed here (4):
- Dnmt1 (DNA methyltransferase 1): (TS28, RNA in situ)
- Kdm1a (lysine (K)-specific demethylase 1A): (TS28, RNA in situ)
- Krt14 (keratin 14): (TS28, immunohistochemistry) PMID:21624358
- Trp63 (transformation related protein 63): (TS28, immunohistochemistry) PMID:21624358

Structure: basal epithelium of lateral prostate
Identifier: EMAPA:29828
Parent terms: part of lateral prostatic epithelium
